Organism: Homo sapiens
Source: ChEA3 tissue library, retina
Content: genes co-expressed with the factor in samples of this tissue

Co-expressed genes (300):
KAT2A, ZNF341, PICK1, EEF2KMT, BAP1, SOCS5P4, PIH1D1, DKKL1, ZNF707, SNF8, USP36, CKLF, CNOT3, INCA1, ALKBH2, SNUPN, POMGNT1, CTNS, HEXD, NAGPA, DVL2, NUMBL, FNDC11, ATP6V0CP1, TMC8,
CLPP, TEKT4P2, AADAC, ERAL1, TAOK2, CRTC1, SPG7, SNX18P1Y, ORAI1, ZNRF1, CTD-2514C3.1, UPK2, PELP1, TPGS2, VN1R34P, CNTROB, DOK3, BLOC1S3, ZNF74, CTAGE8, SLC39A4, TNFSF12, RRM2P4, P2RY11, ARMC12,
RP11-485B17.10, LRP5L, CTAGE15, PPP1R12C, MED25, DMWD, NMRAL1, UBL5P4, THAP8, TMEM259, BLTP2, SERHL2, LIAT1, FBL, NTF4, EHBP1L1, RP13-401N8.3, IQCE, CLASRP, SHPK, CLPTM1L, PLEKHM1, FBXL12, TSEN54, GNPTG,
BICRA, TEX38, IL13, RPAP1, TUFM, DUSP5P1, FUT2BP, DDX11L9, EFCAB8, AC006116.20, SFTPC, GPR3, QTRT1, ZNF584, ATP8B3, C16orf46, OSR1, A4GNT, MDP1, MRPS36P2, RP11-18O15.1, GPR68, ZC3H18, SYMPK, CFL1P3,
NF1P4, ERCC1, SLC25A38P1, ASCC2, BNIP3P4, KLHL10, MAG, ZDHHC12, KCNH4, PTGES3P4, ASS1P12, KRT83, LLNLR-304A6.2, RP11-159D12.5, NPIPB11, RP11-284B18.3, ARMC7, MATN3, COG1, KLF3P1, RP11-2H8.3, RP11-8L18.2, ARL14EPL, MPST, APOH,
RPS2P44, XXBAC-BPG248L24.12, TTC4P1, RP5-979D14.1, AC019084.7, BAK1P1, RAET1G, AC006987.6, GLUD2, CTAGE4, GGT2P, CTC-459F4.6, ERVV-1, MAP1LC3P, CIMAP2, CTD-2545M3.6, KPTN, RP11-325E5.4, PARP12, PNLIPP1, RP11-169K17.2, BEAN1, CD163L1, CSNK1D, CCDC169-SOHLH2,
GPBAR1, SLC35B1, PRR9, KRTAP19-4, SPDYC, DUXAP5, FAM166AP3, SIGLEC22P, SSRP1, LARP1P1, TSPY5P, RP13-210D15.8, FAM209B, SPDYE7P, CTD-2561J22.1, RP1-241P17.7, AC023491.2, DUSP5P2, OR4B2P, OR5D18, RP11-216M21.4, RP11-681N23.1, CTD-2319I12.9, GGTLC1, SIGLEC18P,
HARBI1, RP4-816N1.8, RP11-438P9.2, ATP6V0CP2, PRSS29P, NTF6A, SLC28A1, TTC24, TRMT112P1, DHX33, CCDC42, LYPD8, NF1P6, RP11-452D2.1, AWAT1, RP11-453N3.7, RP5-937E21.1, RP1-43O17.1, PDE4DIPP1, RP11-149F8.4, RP11-697E23.1, CLK2P1, RP11-293B7.1, OR10G1P, RP11-259P15.1,
HSPE1P16, RPL36AP10, AP000593.6, NTF6G, CROCCP2, ACTBP9, TMPRSS6, POM121L8P, AC007969.4, CTD-2314B22.2, AC013269.5, OR5G1P, AKR1B1P6, RP1-215K18.4, OR5BN2P, RP11-558F24.2, RP4-592A1.2, RP11-266I3.7, KRTAP4-5, GOLGA6L17P, RP11-101K23.1, TAAR2, RP11-298E10.1, RP11-341A22.1, RP11-486M3.2,
RP11-483E23.7, B3GNT2P1, RP11-750I4.2, EFTUD2, IGHV1OR15-9, RP11-178C3.7, IGHD3-16, RP11-568J23.7, ACTBP1, LINC03052, BNIP3P32, OR10H1, UBE2V1P11, RP11-191A15.4, VN1R7P, OR4K5, ELK1P1, IGKJ3, DPH3P2, RP11-95P2.4, RP11-417L14.1, RP5-964H19.4, TRAV15, RP11-459O16.7, RNGTTP1,
HMGB1P21, SS18L2P2, RPSAP62, RP11-405F3.2, DEFB112, RP11-557C9.3, OR4F5, HAUS4P1, RP11-758I14.2, OR4R2P, RAB9BP1, RP11-152F13.10, TXNP7, MTCYBP8, OR11H2, ADAM6, GP5, TRBV9, REXO1L8P, CYP2A7P1, RP11-192C21.3, CSTP2, FKBP4P8, SRRM1P2, OR10X1,
HSPE1P14, CTD-2282P23.1, HNRNPA1P65, FKBP4P2, GPM6BP3, RP11-560A7.1, IGLV10-67, OR2Q1P, MTND1P33, OR10J1, HMGB3P5, IGKV1OR2-2, SLC20A1P1, DDX11L16, RP11-340M11.1, MRPL50P2, ABCD1P3, VN1R66P, SDHCP1, OR4A46P, POLR3GP2, CTC-457E21.5, ARL2BPP7, RP4-775C13.1, RP11-395A23.1

Transcription factor: CXXC1 (CXXC finger protein 1)
